# pancreatic hypoplasia-diabetes-congenital heart disease syndrome

Organism: Danio rerio
Source: Alliance of Genome Resources disease annotations
Evidence codes: IEA electronic annotation

A syndrome characterized by partial pancreatic agenesis, diabetes mellitus, and heart anomalies that has material basis in heterozygous mutation in GATA6 on chromosome 18q11.2.

Associated genes (1):
- gata6 (GATA binding protein 6): implicated via orthology, IEA based on GATA6 (Hsa)

Identifier: DOID:0111733
Synonyms: congenital pancreatic hypoplasia with diabetes mellitus and congenital heart disease; GATA6-RELATED CONGENITAL HEART DISEASE WITH OR WITHOUT PANCREATIC AGENESIS OR NEONATAL DIABETES; HDCA; heart defects, congenital, and other congenital anomalies; PACHD; pancreatic agenesis and congenital heart defects
Parent terms: is a autosomal dominant disease; is a pancreatic agenesis; is a congenital heart disease; is a syndrome; is a diabetes mellitus
